Organism: Sus scrofa
Source: Gene Ontology annotations
Aspect: biological process
Evidence codes: IEA electronic annotation

Genes annotated directly: involved in, IEA (4):
ASIP, MFSD12, RAPGEF2, WNT5A

GO term: negative regulation of melanin biosynthetic process
Any process that stops, prevents, or reduces the frequency, rate or extent of the chemical reactions and pathways resulting in the formation of melanin.
Identifier: GO:0048022
Synonyms: down regulation of melanin biosynthetic process; down-regulation of melanin biosynthetic process; downregulation of melanin biosynthetic process; negative regulation of melanin anabolism; negative regulation of melanin biosynthesis; negative regulation of melanin formation
Parent terms: is a regulation of melanin biosynthetic process; is a negative regulation of secondary metabolite biosynthetic process
Regulates: negatively regulates melanin biosynthetic process
